ARNT (aryl hydrocarbon receptor nuclear translocator) (part 1 of 5)
Homo sapiens, TFLink, small- and large-scale evidence

Targets (14950):
A2M, A2ML1, A3GALT2, A4GALT, A4GNT, AAAS, AACS, AADACL3, AAGAB, AAK1, AAMDC, AAMP, AANAT, AAR2, AARD, AARS1, AARS2, AARSD1, AASDH, AASDHPPT, AASS, AATF, ABAT, ABCA1, ABCA10,
ABCA13, ABCA2, ABCA3, ABCA4, ABCA5, ABCA6, ABCA7, ABCA8, ABCB1, ABCB10, ABCB11, ABCB5, ABCB6, ABCB7, ABCB8, ABCB9, ABCC10, ABCC11, ABCC12, ABCC3, ABCC4, ABCC5, ABCC8, ABCD1, ABCD2,
ABCD3, ABCD4, ABCF1, ABCF2, ABCF3, ABCG2, ABCG4, ABCG8, ABHD1, ABHD10, ABHD11, ABHD12, ABHD12B, ABHD13, ABHD14A, ABHD14A-ACY1, ABHD14B, ABHD15, ABHD16A, ABHD17A, ABHD17B, ABHD17C, ABHD18, ABHD2, ABHD3,
ABHD4, ABHD5, ABHD6, ABHD8, ABI1, ABI2, ABITRAM, ABL1, ABL2, ABLIM1, ABLIM2, ABLIM3, ABR, ABRACL, ABRAXAS2, ABT1, ABTB1, ABTB2, ABTB3, ACAA1, ACAA2, ACACA, ACACB, ACAD10, ACAD11,
ACAD8, ACAD9, ACADL, ACADM, ACADS, ACADSB, ACADVL, ACAN, ACAP2, ACAP3, ACAT1, ACAT2, ACBD3, ACBD4, ACBD5, ACBD6, ACBD7, ACCS, ACCSL, ACD, ACE, ACE2, ACER1, ACER2, ACER3,
ACHE, ACIN1, ACKR1, ACKR2, ACKR4, ACLY, ACMSD, ACO1, ACO2, ACOT1, ACOT11, ACOT12, ACOT13, ACOT6, ACOT8, ACOX1, ACOX2, ACOX3, ACP1, ACP2, ACP3, ACP6, ACR, ACRV1, ACSF2,
ACSL1, ACSL3, ACSL4, ACSL6, ACSM1, ACSM3, ACSM4, ACSM5, ACSM6, ACSS1, ACSS2, ACSS3, ACTA2, ACTB, ACTG1, ACTL6A, ACTL6B, ACTL7B, ACTL8, ACTN1, ACTN2, ACTN3, ACTN4, ACTR10, ACTR1A,
ACTR1B, ACTR2, ACTR3, ACTR3B, ACTR3C, ACTR5, ACTR8, ACTRT3, ACVR1, ACVR1B, ACVR1C, ACVR2A, ACVR2B, ACVRL1, ACY1, ACY3, ACYP1, ACYP2, ADA, ADA2, ADAD2, ADAM10, ADAM12, ADAM15, ADAM17,
ADAM18, ADAM19, ADAM21, ADAM22, ADAM23, ADAM28, ADAM29, ADAM7, ADAM8, ADAM9, ADAMDEC1, ADAMTS1, ADAMTS10, ADAMTS12, ADAMTS14, ADAMTS15, ADAMTS17, ADAMTS18, ADAMTS19, ADAMTS3, ADAMTS4, ADAMTS6, ADAMTS7, ADAMTS9, ADAMTSL1,
ADAMTSL3, ADAMTSL4, ADAP1, ADAP2, ADAR, ADARB1, ADAT1, ADAT2, ADAT3, ADCK1, ADCK2, ADCK5, ADCY10, ADCY3, ADCY5, ADCY6, ADCY7, ADCY9, ADCYAP1, ADCYAP1R1, ADD1, ADD3, ADGB, ADGRA3, ADGRB1,
ADGRB2, ADGRB3, ADGRD1, ADGRD2, ADGRE1, ADGRE2, ADGRE3, ADGRF1, ADGRF2P, ADGRF3, ADGRF4, ADGRG1, ADGRG4, ADGRG6, ADGRG7, ADGRL1, ADGRL2, ADGRL4, ADGRV1, ADH1A, ADH5, ADH6, ADHFE1, ADI1, ADIG,
ADIPOQ, ADIPOR1, ADIPOR2, ADISSP, ADK, ADM, ADM2, ADM5, ADNP, ADNP2, ADO, ADORA1, ADORA2A, ADPGK, ADPRHL1, ADPRM, ADPRS, ADRA1A, ADRA1B, ADRA2A, ADRA2B, ADRA2C, ADRB1, ADRM1, ADSL,
ADSS1, ADSS2, AEBP2, AEN, AFAP1, AFAP1L1, AFDN, AFF1, AFF3, AFF4, AFG1L, AFG2A, AFG2B, AFG3L2, AFMID, AFP, AFTPH, AGA, AGAP1, AGAP2, AGAP3, AGBL1, AGBL2, AGBL3, AGBL4,
AGBL5, AGER, AGFG1, AGFG2, AGGF1, AGK, AGL, AGMAT, AGO1, AGO2, AGO3, AGO4, AGPAT1, AGPAT2, AGPAT3, AGPAT4, AGPAT5, AGPS, AGR2, AGR3, AGRN, AGRP, AGT, AGTPBP1, AGTRAP,
AGXT, AHCTF1, AHCY, AHCYL1, AHCYL2, AHDC1, AHI1, AHNAK, AHNAK2, AHR, AHRR, AHSA1, AHSA2P, AHSP, AICDA, AIDA, AIF1L, AIFM1, AIFM2, AIG1, AIM2, AIMP1, AIMP2, AIP, AIRIM,
AJM1, AJUBA, AK1, AK2, AK3, AK4, AK5, AK6, AK7, AK8, AK9, AKAP1, AKAP10, AKAP11, AKAP12, AKAP13, AKAP19, AKAP3, AKAP5, AKAP6, AKAP7, AKAP8, AKAP8L, AKAP9, AKIP1,
AKIRIN1, AKIRIN2, AKNAD1, AKR1A1, AKR1B1, AKR1B15, AKR1C3, AKR1D1, AKR7A2, AKT1, AKT1S1, AKT2, AKT3, AKTIP, ALAD, ALAS1, ALAS2, ALB, ALCAM, ALDH16A1, ALDH18A1, ALDH1A2, ALDH1A3, ALDH1B1, ALDH1L2,
ALDH2, ALDH3A1, ALDH3A2, ALDH3B1, ALDH3B2, ALDH4A1, ALDH5A1, ALDH6A1, ALDH7A1, ALDH9A1, ALDOA, ALDOC, ALG1, ALG10, ALG10B, ALG11, ALG12, ALG13, ALG14, ALG1L2, ALG2, ALG3, ALG5, ALG6, ALG8,
ALG9, ALK, ALKAL2, ALKBH1, ALKBH2, ALKBH3, ALKBH4, ALKBH5, ALKBH6, ALKBH7, ALKBH8, ALLC, ALMS1, ALOX12, ALOX12B, ALOX15B, ALOX5AP, ALOXE3, ALPI, ALPK1, ALPK2, ALPL, ALS2, ALS2CL, ALX4,
ALYREF, AMACR, AMBN, AMBRA1, AMD1, AMDHD1, AMDHD2, AMER1, AMER3, AMFR, AMH, AMIGO1, AMIGO2, AMN1, AMOT, AMOTL2, AMPD1, AMPD2, AMPD3, AMPH, AMZ1, AMZ2, ANAPC1, ANAPC11, ANAPC13,
ANAPC15, ANAPC16, ANAPC2, ANAPC4, ANAPC5, ANAPC7, ANG, ANGEL2, ANGPT1, ANGPT4, ANGPTL1, ANGPTL2, ANGPTL4, ANGPTL6, ANGPTL8, ANHX, ANK1, ANK2, ANK3, ANKAR, ANKDD1A, ANKEF1, ANKFY1, ANKH, ANKHD1,
ANKHD1-EIF4EBP3, ANKIB1, ANKLE1, ANKLE2, ANKMY1, ANKMY2, ANKRA2, ANKRD1, ANKRD10, ANKRD11, ANKRD12, ANKRD13A, ANKRD13B, ANKRD13C, ANKRD13C-DT, ANKRD13D, ANKRD16, ANKRD17, ANKRD18A, ANKRD18B, ANKRD2, ANKRD22, ANKRD23, ANKRD24, ANKRD26,
ANKRD27, ANKRD28, ANKRD29, ANKRD31, ANKRD34A, ANKRD34B, ANKRD35, ANKRD36, ANKRD36B, ANKRD37, ANKRD39, ANKRD40, ANKRD40CL, ANKRD42, ANKRD44, ANKRD45, ANKRD46, ANKRD49, ANKRD50, ANKRD52, ANKRD53, ANKRD54, ANKRD55, ANKRD6, ANKRD62,
ANKRD63, ANKRD66, ANKRD9, ANKS1A, ANKS1B, ANKS3, ANKS6, ANKUB1, ANKZF1, ANLN, ANO1, ANO10, ANO3, ANO4, ANO5, ANO6, ANO7, ANO8, ANO9, ANOS1, ANP32A, ANP32B, ANP32D, ANP32E, ANTKMT,
ANTXR1, ANTXR2, ANTXRL, ANXA1, ANXA10, ANXA11, ANXA13, ANXA2, ANXA2R, ANXA3, ANXA4, ANXA5, ANXA6, ANXA7, ANXA9, AOAH, AOC3, AOPEP, AOX1, AP1AR, AP1G1, AP1G2, AP1M1, AP1M2, AP1S1,
AP1S2, AP2A1, AP2A2, AP2B1, AP2M1, AP2S1, AP3B1, AP3B2, AP3D1, AP3M1, AP3M2, AP3S1, AP3S2, AP4B1, AP4E1, AP4M1, AP4S1, AP5B1, AP5M1, AP5S1, AP5Z1, APAF1, APBA1, APBA2, APBA3,
APBB1, APBB1IP, APBB2, APBB3, APC, APC2, APCDD1L, APEH, APEX1, APEX2, APH1A, APH1B, API5, APIP, APLF, APLN, APLP2, APMAP, APOA2, APOA4, APOBEC1, APOBEC3B, APOBEC3C, APOBEC3D, APOBEC3G,
APOBEC3H, APOBEC4, APOC2, APOD, APOE, APOF, APOH, APOL2, APOL6, APOLD1, APOO, APOOL, APP, APPBP2, APPL1, APPL2, APRT, APTX, AQP11, AQP3, AQP5, AQP6, AQP8, AQP9, AQR,
AR, ARAF, ARAP1, ARAP2, ARAP3, ARB2A, ARC, ARCN1, AREG, AREL1, ARF1, ARF3, ARF4, ARF5, ARF6, ARFGAP1, ARFGAP2, ARFGEF1, ARFGEF2, ARFGEF3, ARFIP1, ARFIP2, ARFRP1, ARG2, ARGLU1,
ARHGAP1, ARHGAP10, ARHGAP12, ARHGAP18, ARHGAP19, ARHGAP21, ARHGAP22, ARHGAP24, ARHGAP25, ARHGAP26, ARHGAP28, ARHGAP29, ARHGAP30, ARHGAP31, ARHGAP32, ARHGAP33, ARHGAP35, ARHGAP4, ARHGAP40, ARHGAP42, ARHGAP44, ARHGAP45, ARHGAP5, ARHGAP6, ARHGAP8,
ARHGAP9, ARHGDIA, ARHGDIB, ARHGDIG, ARHGEF1, ARHGEF10, ARHGEF10L, ARHGEF11, ARHGEF12, ARHGEF16, ARHGEF17, ARHGEF18, ARHGEF19, ARHGEF2, ARHGEF25, ARHGEF28, ARHGEF3, ARHGEF33, ARHGEF37, ARHGEF38, ARHGEF4, ARHGEF40, ARHGEF6, ARHGEF7, ARHGEF9,
ARID1A, ARID1B, ARID2, ARID3A, ARID3B, ARID3C, ARID4A, ARID4B, ARID5A, ARID5B, ARIH1, ARIH2, ARIH2OS, ARK2C, ARK2N, ARL1, ARL10, ARL11, ARL13A, ARL13B, ARL14, ARL14EP, ARL14EPL, ARL15, ARL16,
ARL2, ARL2-SNX15, ARL2BP, ARL3, ARL4A, ARL4D, ARL5A, ARL5B, ARL5C, ARL6, ARL6IP1, ARL6IP4, ARL6IP5, ARL6IP6, ARL8A, ARL8B, ARMC1, ARMC10, ARMC12, ARMC2, ARMC3, ARMC5, ARMC6, ARMC7, ARMC8,
ARMC9, ARMCX1, ARMCX4, ARMCX5, ARMCX6, ARMH1, ARMH3, ARMH4, ARNT, ARPC1A, ARPC1B, ARPC2, ARPC3, ARPC4, ARPC4-TTLL3, ARPC5, ARPC5L, ARPIN, ARPIN-AP3S2, ARPP19, ARPP21, ARRB1, ARRB2, ARRDC1, ARRDC2,
ARRDC3, ARRDC4, ARRDC5, ARSA, ARSB, ARSD, ARSG, ARSJ, ARSK, ARSL, ART3, ART4, ART5, ARTN, ARV1, ARVCF, ARX, AS3MT, ASAH1, ASAH2, ASAP1, ASAP2, ASAP3, ASB1, ASB12,
ASB13, ASB16, ASB3, ASB4, ASB6, ASB7, ASB8, ASB9, ASCC1, ASCC2, ASCC3, ASCL2, ASCL3, ASCL4, ASDURF, ASF1A, ASF1B, ASGR2, ASH1L, ASH2L, ASIC1, ASIC2, ASIC3, ASIC4, ASL,
ASNS, ASNSD1, ASPA, ASPG, ASPH, ASPHD1, ASPHD2, ASPM, ASPNAT, ASPRV1, ASPSCR1, ASRGL1, ASS1, ASTE1, ASTL, ASTN2, ASXL1, ASXL2, ASXL3, ASZ1, ATAD1, ATAD2, ATAD2B, ATAD3A, ATAD3B,
ATAD3C, ATAD5, ATE1, ATF1, ATF2, ATF3, ATF4, ATF5, ATF6, ATF6B, ATF7, ATF7-NPFF, ATF7IP, ATG10, ATG101, ATG12, ATG13, ATG14, ATG16L1, ATG16L2, ATG2A, ATG2B, ATG3, ATG4A, ATG4B,
ATG4C, ATG4D, ATG5, ATG7, ATG9A, ATG9B, ATIC, ATL1, ATL2, ATL3, ATM, ATMIN, ATN1, ATOH1, ATOH8, ATOSA, ATOSB, ATOX1, ATP10B, ATP10D, ATP11A, ATP11B, ATP11C, ATP12A, ATP13A1,
ATP13A2, ATP13A3, ATP13A4, ATP13A5, ATP1A1, ATP1A3, ATP1B1, ATP1B3, ATP23, ATP2A1, ATP2A2, ATP2A3, ATP2B1, ATP2B4, ATP2C1, ATP2C2, ATP5F1A, ATP5F1B, ATP5F1C, ATP5F1D, ATP5F1E, ATP5IF1, ATP5MC1, ATP5MC2, ATP5MC3,
ATP5ME, ATP5MF, ATP5MF-PTCD1, ATP5MG, ATP5MJ, ATP5MK, ATP5PB, ATP5PD, ATP5PF, ATP5PO, ATP6AP1, ATP6AP1L, ATP6AP2, ATP6V0A1, ATP6V0A2, ATP6V0B, ATP6V0C, ATP6V0D1, ATP6V0E1, ATP6V0E2, ATP6V1A, ATP6V1B1, ATP6V1B2, ATP6V1C1, ATP6V1C2,
ATP6V1D, ATP6V1E1, ATP6V1E2, ATP6V1F, ATP6V1G1, ATP6V1G2-DDX39B, ATP6V1H, ATP7A, ATP7B, ATP8A1, ATP8A2, ATP8B1, ATP8B2, ATP8B3, ATP8B4, ATP9B, ATPAF1, ATPAF2, ATPSCKMT, ATR, ATRAID, ATRIP, ATRN, ATRNL1, ATRX,
ATXN1, ATXN10, ATXN1L, ATXN2, ATXN2L, ATXN3, ATXN7, ATXN7L1, ATXN7L2, ATXN7L3, ATXN7L3B, AUH, AUNIP, AUP1, AURKA, AURKAIP1, AURKB, AURKC, AUTS2, AVEN, AVIL, AVL9, AVPI1, AVPR1A, AVPR2,
AWAT1, AXDND1, AXIN1, AXIN2, AXL, AZGP1, AZI2, AZIN1, AZIN2, AZU1, B2M, B3GALNT1, B3GALNT2, B3GALT1, B3GALT2, B3GALT5, B3GALT6, B3GAT1, B3GAT3, B3GLCT, B3GNT2, B3GNT3, B3GNT4, B3GNT5, B3GNT7,
B3GNT8, B4GALNT1, B4GALNT2, B4GALNT3, B4GALNT4, B4GALT1, B4GALT2, B4GALT3, B4GALT4, B4GALT5, B4GALT6, B4GALT7, B4GAT1, B9D1, B9D2, BAAT, BABAM1, BABAM2, BACE1, BACE2, BACH1, BACH2, BAD, BAG1, BAG2,
BAG3, BAG4, BAG5, BAG6, BAHCC1, BAHD1, BAIAP2, BAIAP2L1, BAIAP3, BAK1, BAMBI, BANF1, BANP, BAP1, BAP18, BARD1, BARHL1, BARX1, BARX2, BASP1, BATF, BATF2, BATF3, BAX, BAZ1B,
BAZ2A, BAZ2B, BBC3, BBIP1, BBLN, BBOF1, BBOX1, BBS1, BBS10, BBS12, BBS2, BBS4, BBS5, BBS7, BBS9, BBX, BCAM, BCAN, BCAP29, BCAP31, BCAR1, BCAR3, BCAS1, BCAS2, BCAS3,
BCAS4, BCAT1, BCAT2, BCCIP, BCDIN3D, BCKDHA, BCKDHB, BCKDK, BCL10, BCL11A, BCL11B, BCL2, BCL2A1, BCL2L1, BCL2L11, BCL2L12, BCL2L13, BCL2L14, BCL2L2, BCL3, BCL6, BCL6B, BCL7A, BCL7B, BCL7C,
BCL9, BCL9L, BCLAF1, BCO2, BCOR, BCORL1, BCR, BCS1L, BDH1, BDH2, BDKRB1, BDKRB2, BDNF, BDP1, BEAN1, BECN1, BEND3, BEND5, BEND6, BEND7, BEST1, BEST3, BET1, BET1L, BEX2,
BEX3, BEX4, BEX5, BFAR, BFSP1, BFSP2, BHLHA15, BHLHA9, BHLHE23, BHLHE40, BHLHE41, BHMT2, BICC1, BICD1, BICD2, BICDL1, BICDL2, BICRA, BICRAL, BIK, BIN1, BIN3, BIRC2, BIRC3, BIRC5,
BIRC6, BIRC7, BIVM, BIVM-ERCC5, BKGD, BLACE, BLCAP, BLM, BLMH, BLNK, BLOC1S1, BLOC1S2, BLOC1S3, BLOC1S4, BLOC1S5, BLOC1S5-TXNDC5, BLOC1S6, BLTP1, BLTP2, BLTP3A, BLTP3B, BLVRA, BLVRB, BLZF1, BMAL1,
BMAL2, BMERB1, BMF, BMI1, BMP1, BMP15, BMP2K, BMP3, BMP6, BMP7, BMP8A, BMP8B, BMPER, BMPR1A, BMPR1B, BMPR2, BMS1, BMX, BNC1, BNC2, BNIP1, BNIP2, BNIP3, BNIP3L, BNIPL,
BOC, BOD1, BOD1L1, BOD1L2, BOK, BOLA1, BOLA3, BOP1, BORA, BORCS5, BORCS6, BORCS7, BORCS7-ASMT, BORCS8, BPGM, BPHL, BPI, BPIFA2, BPIFB1, BPIFB2, BPIFB3, BPIFB4, BPIFB6, BPIFC, BPNT2,
BPTF, BRAF, BRAP, BRAT1, BRCA1, BRCA2, BRCC3, BRD1, BRD10, BRD2, BRD3, BRD3OS, BRD4, BRD7, BRD8, BRD9, BRDT, BRF1, BRF2, BRI3, BRI3BP, BRICD5, BRINP1, BRINP2, BRINP3,
BRIP1, BRIX1, BRK1, BRMS1, BRMS1L, BROX, BRPF1, BRPF3, BRSK1, BRSK2, BRWD1, BRWD3, BSCL2, BSDC1, BSG, BSN, BSND, BSPRY, BST2, BSX, BTAF1, BTBD1, BTBD10, BTBD16, BTBD18,
BTBD19, BTBD2, BTBD3, BTBD6, BTBD8, BTBD9, BTC, BTD, BTF3, BTF3L4, BTG1, BTG2, BTG4, BTK, BTLA, BTN2A1, BTN2A2, BTN3A1, BTN3A3, BTNL8, BTRC, BUB1, BUB1B, BUB3, BUD13,
BUD23, BUD31, BYSL, BZW1, BZW2, C10orf105, C10orf120, C10orf143, C10orf53, C10orf62, C10orf67, C11orf16, C11orf21, C11orf24, C11orf52, C11orf65, C11orf68, C11orf71, C11orf87, C11orf91, C11orf96, C11orf97, C11orf98, C12orf42, C12orf43,
C12orf57, C12orf60, C12orf71, C12orf76, C14orf119, C14orf132, C14orf93, C15orf40, C15orf61, C16orf46, C16orf78, C16orf86, C16orf89, C16orf95, C17orf100, C17orf113, C17orf58, C17orf67, C17orf75, C18orf21, C18orf32, C18orf54, C19orf12, C19orf25, C19orf33,
C19orf38, C19orf44, C19orf47, C19orf48P, C19orf53, C19orf73, C19orf81, C19orf85, C1D, C1GALT1, C1GALT1C1, C1GALT1C1L, C1orf105, C1orf116, C1orf122, C1orf141, C1orf159, C1orf174, C1orf185, C1orf198, C1orf21, C1orf210, C1orf216, C1orf226, C1orf232,
C1orf50, C1orf52, C1orf53, C1orf56, C1orf74, C1orf87, C1QBP, C1QC, C1QL1, C1QL3, C1QL4, C1QTNF1, C1QTNF2, C1QTNF3, C1QTNF5, C1QTNF6, C1R, C1RL, C2, C20orf202, C20orf203, C20orf96, C21orf58, C21orf91, C22orf23,
C22orf42, C22orf46P, C2CD2, C2CD2L, C2CD3, C2CD4A, C2CD5, C2orf15, C2orf42, C2orf66, C2orf68, C2orf69, C2orf72, C2orf76, C2orf80, C2orf81, C2orf92, C3, C3orf18, C3orf22, C3orf38, C3orf49, C3orf52, C3orf62, C3orf70,
C3orf80, C3orf86P, C4BPA, C4BPB, C4orf33, C4orf36, C4orf46, C4orf50, C4orf51, C4orf54, C5, C5AR1, C5AR2, C5orf15, C5orf22, C5orf24, C5orf34, C5orf46, C5orf47, C5orf58, C5orf63, C6, C6orf118, C6orf120, C6orf132,
C6orf141, C6orf163, C6orf52, C6orf62, C7orf25, C7orf33, C7orf57, C8G, C8orf33, C8orf34, C8orf44, C8orf48, C8orf58, C8orf74, C8orf76, C8orf82, C8orf89, C9, C9orf152, C9orf40, C9orf43, C9orf72, C9orf78, C9orf85, CA1,
CA10, CA11, CA12, CA13, CA14, CA2, CA3, CA5A, CA5B, CA8, CA9, CAAP1, CAB39, CAB39L, CABCOCO1, CABIN1, CABLES1, CABLES2, CABP1, CABP5, CABP7, CABYR, CACFD1, CACHD1, CACNA1A,
CACNA1B, CACNA1C, CACNA1D, CACNA1F, CACNA1G, CACNA1H, CACNA1S, CACNA2D1, CACNA2D3, CACNA2D4, CACNB1, CACNB2, CACNB3, CACNB4, CACNG2, CACNG4, CACNG6, CACNG7, CACTIN, CACUL1, CACYBP, CAD, CADM1, CADM2, CADM3,
CADM4, CADPS, CADPS2, CAGE1, CALB1, CALB2, CALCA, CALCOCO1, CALCOCO2, CALCR, CALD1, CALHM1, CALHM3, CALHM4, CALHM5, CALHM6, CALM1, CALM2, CALM3, CALML4, CALR, CALR3, CALU, CAMK1, CAMK1D,
CAMK1G, CAMK2B, CAMK2D, CAMK2G, CAMK2N1, CAMK2N2, CAMKK1, CAMKMT, CAMKV, CAMLG, CAMP, CAMSAP1, CAMSAP2, CAMSAP3, CAMTA1, CAMTA2, CAND1, CAND2, CANT1, CANX, CAP1, CAP2, CAPG, CAPN1, CAPN10,
CAPN11, CAPN12, CAPN14, CAPN2, CAPN3, CAPN5, CAPN6, CAPN7, CAPN8, CAPNS1, CAPNS2, CAPRIN1, CAPRIN2, CAPS2, CAPZA1, CAPZA2, CAPZB, CARD10, CARD11, CARD14, CARD19, CARD8, CARF, CARHSP1, CARINH,
CARM1, CARMIL1, CARMIL3, CARNMT1, CARS1, CARS2, CASC3, CASD1, CASK, CASKIN2, CASP1, CASP12, CASP14, CASP2, CASP3, CASP6, CASP7, CASP8, CASP9, CASQ2, CASR, CASS4, CAST, CASTOR1, CASTOR3P,
CASZ1, CAT, CATIP, CATSPER1, CATSPER4, CATSPERD, CATSPERE, CATSPERG, CATSPERQ, CATSPERT, CATSPERZ, CAV1, CAV2, CAVIN1, CAVIN2, CAVIN3, CBARP, CBFA2T2, CBFA2T3, CBFB, CBL, CBLB, CBLC, CBLIF, CBLL1,
CBLN1, CBLN3, CBR1, CBR3, CBR4, CBX1, CBX2, CBX3, CBX4, CBX5, CBX6, CBX7, CBX8, CBY1, CBY2, CC2D1A, CC2D1B, CC2D2A, CC2D2B, CCAR1, CCAR2, CCBE1, CCDC102A, CCDC102B, CCDC106,
CCDC107, CCDC110, CCDC117, CCDC12, CCDC120, CCDC121, CCDC122, CCDC124, CCDC125, CCDC126, CCDC127, CCDC13, CCDC134, CCDC136, CCDC137, CCDC138, CCDC14, CCDC140, CCDC141, CCDC142, CCDC146, CCDC148, CCDC15, CCDC150, CCDC152,
CCDC157, CCDC159, CCDC160, CCDC163, CCDC167, CCDC169, CCDC170, CCDC171, CCDC174, CCDC175, CCDC177, CCDC178, CCDC18, CCDC180, CCDC182, CCDC183, CCDC184, CCDC186, CCDC187, CCDC191, CCDC192, CCDC194, CCDC196, CCDC198, CCDC22,
CCDC24, CCDC25, CCDC27, CCDC28A, CCDC28A-AS1, CCDC3, CCDC30, CCDC32, CCDC33, CCDC34, CCDC38, CCDC40, CCDC42, CCDC43, CCDC47, CCDC50, CCDC57, CCDC59, CCDC6, CCDC60, CCDC61, CCDC62, CCDC66, CCDC68, CCDC69,
CCDC7, CCDC71, CCDC71L, CCDC74A, CCDC77, CCDC78, CCDC8, CCDC81, CCDC82, CCDC83, CCDC85A, CCDC85B, CCDC85C, CCDC86, CCDC87, CCDC88A, CCDC88C, CCDC90B, CCDC91, CCDC92, CCDC93, CCDC97, CCDC9B, CCKBR, CCL14,
CCL19, CCL2, CCL21, CCL23, CCL25, CCL27, CCL28, CCL4L1, CCM2, CCN1, CCN2, CCN3, CCN4, CCN5, CCNA2, CCNB1, CCNB1IP1, CCNB2, CCNB3, CCNC, CCND1, CCND3, CCNE1, CCNE2, CCNF,
CCNG1, CCNG2, CCNH, CCNI, CCNI2, CCNJ, CCNJL, CCNK, CCNL1, CCNL2, CCNO, CCNP, CCNT1, CCNT2, CCNY, CCNYL1, CCP110, CCPG1, CCR10, CCR3, CCR4, CCR5, CCR6, CCR7, CCR8,
CCRL2, CCS, CCSAP, CCSER1, CCSER2, CCT2, CCT3, CCT4, CCT5, CCT6A, CCT6B, CCT7, CCT8, CD109, CD151, CD163L1, CD164, CD164L2, CD177, CD1B, CD1D, CD1E, CD200R1L, CD207, CD209,
CD22, CD226, CD24, CD244, CD247, CD248, CD274, CD276, CD28, CD2AP, CD2BP2, CD300A, CD300C, CD300E, CD300H, CD300LB, CD300LD, CD300LG, CD302, CD320, CD33, CD36, CD37, CD38, CD3D,
CD3E, CD3G, CD40, CD44, CD46, CD47, CD48, CD52, CD53, CD55, CD58, CD59, CD5L, CD6, CD63, CD69, CD72, CD79A, CD80, CD81, CD82, CD84, CD8A, CD9, CD93,
CD96, CD99L2, CDA, CDADC1, CDAN1, CDC123, CDC14B, CDC16, CDC20, CDC20B, CDC23, CDC25A, CDC25B, CDC25C, CDC26, CDC27, CDC34, CDC37, CDC37L1, CDC40, CDC42, CDC42BPA, CDC42BPB, CDC42BPG, CDC42EP1,
CDC42EP2, CDC42EP3, CDC42EP4, CDC42SE1, CDC42SE2, CDC45, CDC50A, CDC5L, CDC6, CDC7, CDC73, CDCA2, CDCA3, CDCA4, CDCA5, CDCA7, CDCA7L, CDCA8, CDCP1, CDCP2, CDH1, CDH10, CDH11, CDH12, CDH15,
CDH16, CDH17, CDH18, CDH2, CDH22, CDH23, CDH24, CDH26, CDH3, CDH5, CDH8, CDH9, CDHR1, CDHR3, CDHR4, CDIN1, CDIP1, CDIPT, CDK1, CDK11A, CDK11B, CDK12, CDK13, CDK14, CDK15,
CDK16, CDK17, CDK18, CDK19, CDK2, CDK20, CDK2AP1, CDK2AP2, CDK3, CDK4, CDK5, CDK5R1, CDK5R2, CDK5RAP1, CDK5RAP2, CDK5RAP3, CDK6, CDK8, CDK9, CDKAL1, CDKL1, CDKL3, CDKL5, CDKN1A, CDKN1B,
CDKN1C, CDKN2A, CDKN2AIP, CDKN2B, CDKN2C, CDKN2D, CDKN3, CDON, CDPF1, CDR2, CDR2L, CDRT4, CDS1, CDS2, CDV3, CDX1, CDX2, CDYL, CDYL2, CEACAM21, CEACAM3, CEACAM5, CEACAM7, CEACAM8, CEBPA,
CEBPB, CEBPD, CEBPE, CEBPG, CEBPZ, CEBPZOS, CELA1, CELF1, CELF2, CELF3, CELF4, CELF5, CELF6, CELSR1, CELSR2, CELSR3, CEMIP, CEMIP2, CEMP1, CENATAC, CENPA, CENPB, CENPBD1P, CENPC, CENPE,
CENPF, CENPH, CENPI, CENPK, CENPL, CENPM, CENPN, CENPO, CENPP, CENPQ, CENPS, CENPS-CORT, CENPT, CENPU, CENPV, CENPVL3, CENPW, CEP104, CEP112, CEP120, CEP126, CEP128, CEP131, CEP135, CEP15,
CEP152, CEP162, CEP164, CEP170, CEP170B, CEP19, CEP192, CEP250, CEP290, CEP295, CEP350, CEP43, CEP44, CEP55, CEP57, CEP57L1, CEP63, CEP68, CEP70, CEP76, CEP78, CEP83, CEP85, CEP85L, CEP89,
CEP95, CEPT1, CER1, CERCAM, CERK, CERKL, CERS2, CERS4, CERS5, CERS6, CERT1, CES1, CES2, CES3, CES4A, CETN1, CETN2, CETN3, CFAP119, CFAP126, CFAP144, CFAP157, CFAP184, CFAP20, CFAP206,
CFAP20DC, CFAP210, CFAP221, CFAP251, CFAP263, CFAP276, CFAP298, CFAP298-TCP10L, CFAP300, CFAP36, CFAP410, CFAP418, CFAP43, CFAP44, CFAP45, CFAP46, CFAP47, CFAP52, CFAP53, CFAP54, CFAP57, CFAP58, CFAP61, CFAP65, CFAP68,
CFAP69, CFAP70, CFAP73, CFAP74, CFAP90, CFAP91, CFAP92, CFAP95, CFAP96, CFAP97, CFAP97D1, CFAP99, CFB, CFDP1, CFH, CFHR3, CFHR5, CFL1, CFL2, CFLAR, CFP, CGB1, CGB7, CGGBP1, CGN,
CGNL1, CGREF1, CGRRF1, CH25H, CHAC1, CHAC2, CHAD, CHAF1A, CHAF1B, CHAMP1, CHAT, CHCHD1, CHCHD2, CHCHD3, CHCHD4, CHCHD5, CHCHD6, CHCHD7, CHCT1, CHD1, CHD1L, CHD2, CHD3, CHD4, CHD5,
CHD6, CHD7, CHD8, CHD9, CHDH, CHEK1, CHEK2, CHERP, CHFR, CHGA, CHGB, CHI3L2, CHIA, CHIC1, CHIC2, CHID1, CHIT1, CHKA, CHKB, CHKB-CPT1B, CHL1, CHLSN, CHM, CHML, CHMP1A,
CHMP1B, CHMP2A, CHMP2B, CHMP3, CHMP4A, CHMP4B, CHMP4C, CHMP5, CHMP6, CHMP7, CHN1, CHN2, CHORDC1, CHP1, CHP2, CHPF, CHPF2, CHPT1, CHRAC1, CHRD, CHRDL1, CHRDL2, CHRM1, CHRM2, CHRM3,
CHRNA10, CHRNA2, CHRNA3, CHRNA4, CHRNA5, CHRNA7, CHRNA9, CHRNB1, CHRNB2, CHRNB3, CHRNB4, CHRND, CHRNE, CHRNG, CHST1, CHST10, CHST11, CHST12, CHST13, CHST14, CHST15, CHST2, CHST3, CHST5, CHST7,
CHST8, CHST9, CHSY1, CHSY3, CHTF18, CHTF8, CHTOP, CHUK, CHURC1, CHURC1-FNTB, CIAO1, CIAO2A, CIAO2B, CIAO3, CIAPIN1, CIART, CIB1, CIB2, CIB3, CIB4, CIBAR1, CIBAR2, CIC, CIDEB, CILK1,
CILP, CILP2, CIMAP1C, CIMAP2, CIMAP3, CIMIP1, CIMIP2C, CIMIP4, CIMIP5, CIMIP7, CINP, CIP2A, CIPC, CIRBP, CIRSR, CISD1, CISD2, CISD3, CISH, CIT, CITED1, CITED2, CITED4, CIZ1, CKAP2,
CKAP2L, CKAP4, CKAP5, CKLF, CKLF-CMTM1, CKM, CKMT2, CKS1B, CKS2, CLASP1, CLASP2, CLASRP, CLBA1, CLCA2, CLCC1, CLCF1, CLCN2, CLCN3, CLCN4, CLCN5, CLCN6, CLCN7, CLDN1, CLDN10, CLDN12,
CLDN14, CLDN16, CLDN18, CLDN2, CLDN20, CLDN22, CLDN23, CLDN24, CLDN25, CLDN3, CLDN4, CLDN5, CLDN6, CLDN7, CLDN8, CLDND1, CLDND2, CLEC10A, CLEC11A, CLEC12A, CLEC12B, CLEC14A, CLEC16A, CLEC19A, CLEC1A,
CLEC20A, CLEC2B, CLEC2D, CLEC3A, CLEC4C, CLEC4F, CLEC4G, CLEC5A, CLEC6A, CLEC7A, CLECL1, CLGN, CLHC1, CLIC1, CLIC2, CLIC3, CLIC4, CLIC6, CLINT1, CLIP1, CLIP2, CLIP4, CLK1, CLK2, CLK3,
CLLU1, CLLU1-AS1, CLMB, CLMN, CLN3, CLN5, CLN6, CLN8, CLNK, CLNS1A, CLOCK, CLP1, CLPB, CLPP, CLPSL1, CLPSL2, CLPTM1, CLPTM1L, CLPX, CLRN2, CLRN3, CLSPN, CLSTN1, CLSTN2, CLSTN3,
CLTA, CLTB, CLTC, CLTCL1, CLUH, CLUL1, CLVS1, CLXN, CLYBL, CMAS, CMBL, CMC1, CMC2, CMC4, CMIP, CMPK1, CMPK2, CMSS1, CMTM3, CMTM4, CMTM5, CMTM6, CMTM7, CMTM8, CMTR1,
CMTR2, CNBD1, CNBD2, CNBP, CNDP1, CNDP2, CNFN, CNGA1, CNGA3, CNGA4, CNGB1, CNGB3, CNIH1, CNIH2, CNIH3, CNIH4, CNKSR1, CNKSR2, CNMD, CNN2, CNN3, CNNM1, CNNM2, CNNM3, CNNM4,
CNOT1, CNOT10, CNOT11, CNOT12, CNOT2, CNOT3, CNOT4, CNOT6, CNOT6L, CNOT7, CNOT8, CNOT9, CNP, CNPPD1, CNPY2, CNPY3, CNPY4, CNRIP1, CNST, CNTD1, CNTF, CNTFR, CNTLN, CNTN1, CNTN4,
CNTN5, CNTNAP1, CNTNAP2, CNTNAP5, CNTRL, CNTROB, COA1, COA3, COA4, COA5, COA6, COA7, COA8, COASY, COBL, COBLL1, COG1, COG2, COG3, COG4, COG5, COG6, COG7, COG8, COIL,
COL10A1, COL11A1, COL12A1, COL13A1, COL15A1, COL16A1, COL17A1, COL18A1, COL19A1, COL1A1, COL1A2, COL21A1, COL22A1, COL23A1, COL27A1, COL28A1, COL3A1, COL4A2, COL4A3, COL4A4, COL4A5, COL4A6, COL5A1, COL5A2, COL5A3,
COL6A1, COL6A2, COL6A3, COL6A5, COL7A1, COL8A2, COL9A2, COLEC11, COLGALT1, COLGALT2, COLQ, COMMD1, COMMD10, COMMD2, COMMD3, COMMD3-BMI1, COMMD4, COMMD5, COMMD6, COMMD7, COMMD8, COMMD9, COMP, COMT, COMTD1,
COP1, COPA, COPB1, COPB2, COPE, COPG1, COPG2, COPRS, COPS2, COPS3, COPS4, COPS6, COPS7A, COPS7B, COPS8, COPS9, COPZ1, COPZ2, COQ10A, COQ10B, COQ2, COQ3, COQ4, COQ5, COQ6,
COQ7, COQ8B, COQ9, CORO1A, CORO1B, CORO1C, CORO2A, CORO2B, CORO7, COTL1, COX10, COX11, COX14, COX15, COX16, COX17, COX18, COX19, COX20, COX4I1, COX4I2, COX5A, COX5B, COX6A1, COX6B1,
COX7A2L, COX7B, COX7C, COX8A, COXFA4, COXFA4L2, COXFA4L3, CP, CPA2, CPA3, CPA6, CPAMD8, CPAP, CPD, CPE, CPEB1, CPEB2, CPEB3, CPEB4, CPED1, CPHXL, CPLANE1, CPLANE2, CPLX1, CPLX3,
CPN2, CPNE1, CPNE2, CPNE3, CPNE4, CPNE5, CPNE6, CPNE7, CPNE8, CPO, CPOX, CPPED1, CPQ, CPS1, CPSF1, CPSF2, CPSF3, CPSF4, CPSF6, CPSF7, CPT1B, CPT1C, CPT2, CPTP, CPVL,
CPXM1, CPZ, CR1L, CR2, CRABP1, CRABP2, CRACD, CRACDL, CRACR2A, CRACR2B, CRADD, CRAMP1, CRAT, CRB1, CRB2, CRBN, CRCT1, CREB1, CREB3, CREB3L1, CREB3L2, CREB3L4, CREB5, CREBBP, CREBL2,
CREBRF, CREBZF, CREG1, CREG2, CRELD1, CRELD2, CREM, CRH, CRHBP, CRHR2, CRIM1, CRIP2, CRIP3, CRIPAK, CRIPT, CRIPTO, CRISP3, CRISPLD1, CRISPLD2, CRK, CRKL, CRLF3, CRLS1, CRMP1, CRNKL1,
CRNN, CROCC, CROT, CRPPA, CRTAM, CRTAP, CRTC1, CRTC2, CRTC3, CRX, CRY1, CRY2, CRYAB, CRYBA2, CRYBA4, CRYBB1, CRYBG1, CRYBG3, CRYGB, CRYGC, CRYL1, CRYM, CRYZ, CRYZL1, CS,
CSAD, CSAG1, CSDC2, CSDE1, CSE1L, CSF1, CSF1R, CSF3, CSF3R, CSGALNACT1, CSGALNACT2, CSK, CSKMT, CSMD1, CSMD3, CSN1S1, CSNK1A1, CSNK1A1L, CSNK1D, CSNK1E, CSNK1G1, CSNK1G2, CSNK1G3, CSNK2A1, CSNK2A2,
CSPG4, CSPG5, CSPP1, CSRNP1, CSRNP2, CSRNP3, CSRP1, CSRP2, CSRP3, CST11, CST6, CST7, CST9, CSTB, CSTF1, CSTF2, CSTF2T, CSTPP1, CT83, CTAGE1, CTBP1, CTBP2, CTBS, CTC1, CTCF,
CTCFL, CTDNEP1, CTDP1, CTDSP1, CTDSP2, CTDSPL, CTDSPL2, CTF1, CTH, CTHRC1, CTIF, CTNNA1, CTNNA3, CTNNAL1, CTNNB1, CTNNBIP1, CTNNBL1, CTNND1, CTNND2, CTNS, CTR9, CTRB1, CTRB2, CTRC, CTSA,
CTSB, CTSC, CTSD, CTSE, CTSF, CTSH, CTSK, CTSS, CTSZ, CTTN, CTTNBP2, CTTNBP2NL, CTU1, CTU2, CTXN1, CTXN2, CTXN3, CTXND1, CTXND2, CUBN, CUEDC1, CUEDC2, CUL1, CUL2, CUL3
